Organism: Homo sapiens
Source: Enrichr library Rare Diseases GeneRIF Gene Lists
Set type: genes associated with a disease
Resource: https://www.ncbi.nlm.nih.gov/gene/about-generif

Genes (74):
- AAK1 (AP2 associated kinase 1)
- ALCAM (activated leukocyte cell adhesion molecule)
- AMFR (autocrine motility factor receptor)
- ANG (angiogenin)
- ANGPT2 (angiopoietin 2)
- APOA1 (apolipoprotein A1)
- APOE (apolipoprotein E)
- APP (amyloid beta precursor protein)
- BIN1 (bridging integrator 1)
- CCL2 (C-C motif chemokine ligand 2)
- CEACAM5 (CEA cell adhesion molecule 5)
- CHGA (chromogranin A)
- CLU (clusterin)
- CR1 (complement C3b/C4b receptor 1 (Knops blood group))
- CXCL10 (C-X-C motif chemokine ligand 10)
- DKK1 (dickkopf Wnt signaling pathway inhibitor 1)
- DNAJB11 (DnaJ heat shock protein family (Hsp40) member B11)
- FHL1 (four and a half LIM domains 1)
- FLT1 (fms related receptor tyrosine kinase 1)
- GBA1 (glucosylceramidase beta 1)
- GHRL (ghrelin and obestatin prepropeptide)
- GIGYF2 (GRB10 interacting GYF protein 2)
- GNAT2 (G protein subunit alpha transducin 2)
- GP1BA (glycoprotein Ib platelet subunit alpha)
- GPRC5B (G protein-coupled receptor class C group 5 member B)
- GSTM1 (glutathione S-transferase mu 1)
- GSTP1 (glutathione S-transferase pi 1)
- GSTT1 (glutathione S-transferase theta 1)
- HBB (hemoglobin subunit beta)
- HNF4G (hepatocyte nuclear factor 4 gamma)
- IL1B (interleukin 1 beta)
- IQCB1 (IQ motif containing B1)
- ITGB1 (integrin subunit beta 1)
- ITLN1 (intelectin 1)
- KCNK9 (potassium two pore domain channel subfamily K member 9)
- KDR (kinase insert domain receptor)
- KL (klotho)
- KRT14 (keratin 14)
- KRT5 (keratin 5)
- LRRK2 (leucine rich repeat kinase 2)
- MAN2A1 (mannosidase alpha class 2A member 1)
- MAPT (microtubule associated protein tau)
- MEFV (MEFV innate immunity regulator, pyrin)
- MIR155 (microRNA 155)
- MIR17 (microRNA 17)
- MIR29A (microRNA 29a)
- MIR29C (microRNA 29c)
- MIR34A (microRNA 34a)
- MMP14 (matrix metallopeptidase 14)
- MUC1 (mucin 1, cell surface associated)
- NOS3 (nitric oxide synthase 3)
- PDE10A (phosphodiesterase 10A)
- PDGFA (platelet derived growth factor subunit A)
- PICALM (phosphatidylinositol binding clathrin assembly protein)
- PON1 (paraoxonase 1)
- PRKN (parkin RBR E3 ubiquitin protein ligase)
- RIT2 (Ras like without CAAX 2)
- RPTOR (regulatory associated protein of MTOR complex 1)
- SERPINA1 (serpin family A member 1)
- SERPINA12 (serpin family A member 12)
- SLC2A10 (solute carrier family 2 member 10)
- SNCA (synuclein alpha)
- SOCS1 (suppressor of cytokine signaling 1)
- SPINK1 (serine peptidase inhibitor Kazal type 1)
- ST14 (ST14 transmembrane serine protease matriptase)
- STIM1 (stromal interaction molecule 1)
- SVIP (small VCP interacting protein)
- TGFB1 (transforming growth factor beta 1)
- TNFRSF8 (TNF receptor superfamily member 8)
- TP53 (tumor protein p53)
- UMOD (uromodulin)
- VDR (vitamin D receptor)
- VEGFA (vascular endothelial growth factor A)
- ZNF469 (zinc finger protein 469)

Gene list: Marek disease
